Organism: Mus musculus
Source: miEAA, miRPathDB GO Biological process mature

microRNAs (8):
- mmu-miR-125b-2-3p
- mmu-miR-133a-3p
- mmu-miR-133b-3p
- mmu-miR-148a-3p
- mmu-miR-148b-3p
- mmu-miR-152-3p
- mmu-miR-1960
- mmu-miR-201-5p

microRNA set: regulation of cellular response to growth factor stimulus
